Organism: Homo sapiens
Source: Harmonizome dataset HMDB Metabolites of Enzymes
Set type: metabolite
Association: protein-metabolite associations by manual literature curation
Measurement: association by literature curation

Genes (34):
- APOE (apolipoprotein E)
- CETP (cholesteryl ester transfer protein)
- APOA1 (apolipoprotein A1)
- MOGAT1 (monoacylglycerol O-acyltransferase 1)
- CPT2 (carnitine palmitoyltransferase 2)
- MGLL (monoglyceride lipase)
- PLB1 (phospholipase B1)
- MOGAT3 (monoacylglycerol O-acyltransferase 3)
- P4HB (prolyl 4-hydroxylase subunit beta)
- MTTP (microsomal triglyceride transfer protein)
- CEL (carboxyl ester lipase)
- LIPE (lipase E, hormone sensitive type)
- LIPF (lipase F, gastric type)
- LIPC (lipase C, hepatic type)
- APOC3 (apolipoprotein C3)
- LIPA (lipase A, lysosomal acid type)
- CES1 (carboxylesterase 1)
- CPT1A (carnitine palmitoyltransferase 1A)
- PNLIPRP1 (pancreatic lipase related protein 1)
- PNLIP (pancreatic lipase)
- DGAT2 (diacylglycerol O-acyltransferase 2)
- APOB (apolipoprotein B)
- CD36 (CD36 molecule (CD36 blood group))
- LIPG (lipase G, endothelial type)
- APOA4 (apolipoprotein A4)
- LPL (lipoprotein lipase)
- PNPLA3 (patatin like domain 3, 1-acylglycerol-3-phosphate O-acyltransferase)
- PNPLA4 (patatin like domain 4, phospholipase and triacylglycerol lipase)
- MOGAT2 (monoacylglycerol O-acyltransferase 2)
- PNLIPRP2 (pancreatic lipase related protein 2 (gene/pseudogene))
- SLC27A1 (solute carrier family 27 member 1)
- APOA5 (apolipoprotein A5)
- CPT1B (carnitine palmitoyltransferase 1B)
- DGAT1 (diacylglycerol O-acyltransferase 1)

Set: TG(18:2(9Z,12Z)/20:3(5Z,8Z,11Z)/18:3(9Z,12Z,15Z))
Link: http://www.hmdb.ca/metabolites/HMDB52584
